Organism: Mus musculus
Source: Gene Ontology annotations
Aspect: biological process
Evidence codes: IBA biological aspect of ancestor; IEA electronic annotation; ISO sequence orthology; ISS sequence or structural similarity

Genes annotated directly (2):
- Hsd11b1 (hydroxysteroid 11-beta dehydrogenase 1): involved in, ISO
- Tigar (Trp53 induced glycolysis regulatory phosphatase): involved in, ISS; IBA; IEA; ISO

Further genes annotated to more specific terms (5):
- Mlst8 (MTOR associated protein, LST8 homolog (S. cerevisiae))
- Aldob (aldolase B, fructose-bisphosphate)
- Rptor (regulatory associated protein of MTOR, complex 1)
- Mtor (mechanistic target of rapamycin kinase)
- Trp53 (transformation related protein 53)

GO term: regulation of pentose-phosphate shunt
Any process that modulates the frequency, rate or extent of the pentose-phosphate shunt, the process in which glucose is oxidized, coupled to NADPH synthesis.
Identifier: GO:0043456
Synonyms: regulation of pentose phosphate pathway; regulation of pentose phosphate shunt; regulation of pentose-phosphate pathway
Parent terms: is a regulation of generation of precursor metabolites and energy; is a regulation of carbohydrate catabolic process; is a regulation of NADP metabolic process
Regulates: regulates pentose-phosphate shunt
Child terms with annotated genes: negative regulation of pentose-phosphate shunt (2); positive regulation of pentose-phosphate shunt (4)
